PMC7391519-12920 2020 756 MOESM2 ESM.xlsx-up B Vs A-Unnamed 22
Homo sapiens, Enrichr library Rummagene signatures

Study: PMC7391519
Set type: gene sets mined from supplementary tables of open-access papers
Resource: https://rummagene.com/

Labelled up (159):
ABCC1 ACVR2A ARHGAP10 ARHGAP26 ARHGEF12 ARHGEF28 ARID1A ASAP1 ASH1L ASXL1 ATP5F1C ATRX BABAM1 BACH1 BMP1 BMPR2 C3 CAMSAP1 CCZ1 CCZ1B CDYL CEP192 CFLAR CHD9 CLEC16A
CLK1 CLPX CORO1C CSNK1G3 DAP3 DENND4C DIAPH1 DISC1 DNM2 DOCK11 DYNC1H1 EGLN3 EHBP1 ELK4 EPS15 EXOC6B FAM114A2 FAM13B FAM193B FAM228B FANCL FARS2 FARSA FBXW4 FBXW7
FCHO2 FGD4 FGGY FKBP3 FKBP8 FNDC3B FTO GLIS2 GOLPH3 GPATCH1 GRHPR GSE1 HIPK3 HLA-DRB1 HLA-DRB3 HLA-DRB4 HLA-DRB5 HP1BP3 HPCAL1 HPS5 IKBKB IQGAP1 KANSL1 KMT2C KMT2E
LRP6 LYPLAL1 MAN1A2 MED13L MGA MINDY3 MORC3 MTCL1 MVP MYO9B N4BP2L2 NCOA2 NFATC3 NOM1 NRIP1 NSD1 OMA1 PCMTD1 PCNX2 PHLDB2 PILRB PLEKHM3 PLOD2 PLPBP PTK2
PTPRA PTTG1IP RAB3IP RARS1 RBM39 RELL1 REPS2 RNF13 SAFB2 SAMD4A SCLT1 SCMH1 SEMA4B SETD3 SFMBT2 SHOC2 SLC37A3 SLC45A4 SLC8A1 SMAD2 SMARCA5 SMO SPATA7 SPPL3 STAMBPL1
STK39 TFEC TPST1 TRAPPC8 TRPC1 TTC13 UBAP2 UBC UBE2D2 UBE3A UBR3 UBXN7 UIMC1 VAMP3 VAPB VMP1 WASHC3 YPEL2 ZBTB20 ZBTB44 ZKSCAN1 ZMYM4 ZNF107 ZNF148 ZNF208
ZNF292 ZNF394 ZNF532 ZNF608 ZNF609 ZNF670 ZNF729 ZNF91 ZNF99
